microRNA set: NDN
Species: Homo sapiens
Database: miEAA, NPInter mature

microRNAs (58):
hsa-miR-486-3p, hsa-miR-607, hsa-miR-3130-3p, hsa-miR-541-3p, hsa-miR-520c-3p, hsa-miR-520d-3p, hsa-miR-4325, hsa-miR-200c-3p, hsa-miR-548t-5p, hsa-miR-92a-2-5p, hsa-miR-548o-3p, hsa-miR-548e-3p, hsa-miR-372-3p, hsa-miR-373-3p, hsa-miR-570-3p, hsa-miR-597-5p, hsa-miR-106b-3p, hsa-miR-378a-3p, hsa-miR-1178-3p, hsa-miR-4299, hsa-miR-193b-3p, hsa-miR-3170, hsa-miR-6807-3p, hsa-miR-429, hsa-miR-1183,
hsa-miR-548f-3p, hsa-miR-145-3p, hsa-miR-654-3p, hsa-miR-1323, hsa-miR-508-3p, hsa-miR-520a-3p, hsa-miR-3136-5p, hsa-miR-548n, hsa-miR-302c-3p, hsa-miR-1200, hsa-miR-302b-3p, hsa-miR-342-3p, hsa-miR-455-3p, hsa-miR-302a-3p, hsa-miR-3151-5p, hsa-miR-200b-3p, hsa-miR-548x-3p, hsa-miR-491-3p, hsa-miR-302e, hsa-miR-648, hsa-miR-4329, hsa-miR-548k, hsa-miR-509-3p, hsa-miR-217-5p, hsa-miR-548a-3p,
hsa-miR-509-3-5p, hsa-miR-302d-3p, hsa-miR-1208, hsa-miR-520b-3p, hsa-miR-520e-3p, hsa-miR-296-3p, hsa-miR-609, hsa-miR-595
